Mytilus edulis: curated Gene Ontology annotations
Source: UniProt-GOA
Evidence codes: IDA direct assay; ISS sequence or structural similarity; TAS traceable author statement

extracellular region (cellular component, GO:0005576)
- FP1 (Adhesive plaque matrix protein): located in, IDA PMID:6298211

mitochondrial inner membrane (cellular component, GO:0005743)
- MT-CYB (Cytochrome b): located in, ISS
- COII (Cytochrome c oxidase subunit 2): located in, ISS
- COIII (Cytochrome c oxidase subunit 3): located in, ISS
- COI (Cytochrome c oxidase subunit 1): located in, ISS

calcium ion binding (molecular function, GO:0005509)
- P83148 (Major extrapallial fluid protein): enables, TAS PMID:11084027

cytochrome-c oxidase activity (molecular function, GO:0004129)
- COII: enables, ISS
- COIII: enables, ISS
- COI: enables, ISS

mannan endo-1,4-beta-mannosidase activity (molecular function, GO:0016985)
- Q8WPJ2 (Mannan endo-1,4-beta-mannosidase): enables, IDA PMID:11689251

mannan catabolic process (biological process, GO:0046355)
- Q8WPJ2: involved in, IDA PMID:11689251
